microRNA set: Vibrio cholerae infection
Species: Homo sapiens
Database: miEAA, KEGG mature

microRNAs (928):
hsa-let-7a-5p, hsa-let-7b-5p, hsa-let-7c-5p, hsa-let-7d-5p, hsa-let-7e-5p, hsa-let-7f-5p, hsa-let-7g-5p, hsa-let-7i-3p, hsa-let-7i-5p, hsa-miR-1-3p, hsa-miR-100-5p, hsa-miR-101-3p, hsa-miR-103a-2-5p, hsa-miR-103a-3p, hsa-miR-105-5p, hsa-miR-106a-3p, hsa-miR-106a-5p, hsa-miR-106b-5p, hsa-miR-107, hsa-miR-10a-3p, hsa-miR-10a-5p, hsa-miR-10b-5p, hsa-miR-1180-3p, hsa-miR-1183, hsa-miR-1184,
hsa-miR-1193, hsa-miR-1200, hsa-miR-1202, hsa-miR-1205, hsa-miR-122-5p, hsa-miR-1224-3p, hsa-miR-1225-3p, hsa-miR-1226-3p, hsa-miR-1226-5p, hsa-miR-1227-3p, hsa-miR-1227-5p, hsa-miR-1228-3p, hsa-miR-1233-5p, hsa-miR-1236-3p, hsa-miR-1236-5p, hsa-miR-1237-3p, hsa-miR-1237-5p, hsa-miR-124-3p, hsa-miR-124-5p, hsa-miR-1245b-3p, hsa-miR-1246, hsa-miR-1247-3p, hsa-miR-1249-3p, hsa-miR-1249-5p, hsa-miR-1250-3p,
hsa-miR-1252-3p, hsa-miR-1253, hsa-miR-125a-3p, hsa-miR-1260b, hsa-miR-1262, hsa-miR-1267, hsa-miR-1268a, hsa-miR-1268b, hsa-miR-127-5p, hsa-miR-1273h-5p, hsa-miR-1275, hsa-miR-1276, hsa-miR-1277-5p, hsa-miR-128-1-5p, hsa-miR-128-2-5p, hsa-miR-128-3p, hsa-miR-1282, hsa-miR-1283, hsa-miR-1286, hsa-miR-1288-5p, hsa-miR-1294, hsa-miR-1295a, hsa-miR-1296-5p, hsa-miR-1297, hsa-miR-1298-5p,
hsa-miR-1299, hsa-miR-1301-3p, hsa-miR-1303, hsa-miR-1307-3p, hsa-miR-130a-3p, hsa-miR-130b-3p, hsa-miR-132-3p, hsa-miR-1321, hsa-miR-1324, hsa-miR-133a-3p, hsa-miR-1343-5p, hsa-miR-136-5p, hsa-miR-138-1-3p, hsa-miR-141-3p, hsa-miR-142-3p, hsa-miR-143-3p, hsa-miR-143-5p, hsa-miR-144-3p, hsa-miR-145-5p, hsa-miR-1468-3p, hsa-miR-149-3p, hsa-miR-149-5p, hsa-miR-150-3p, hsa-miR-150-5p, hsa-miR-152-5p,
hsa-miR-153-3p, hsa-miR-155-3p, hsa-miR-155-5p, hsa-miR-15a-5p, hsa-miR-15b-5p, hsa-miR-16-2-3p, hsa-miR-16-5p, hsa-miR-17-3p, hsa-miR-17-5p, hsa-miR-181a-2-3p, hsa-miR-181a-5p, hsa-miR-181b-2-3p, hsa-miR-181b-3p, hsa-miR-181b-5p, hsa-miR-181c-5p, hsa-miR-181d-5p, hsa-miR-182-3p, hsa-miR-182-5p, hsa-miR-1827, hsa-miR-183-5p, hsa-miR-185-3p, hsa-miR-185-5p, hsa-miR-186-5p, hsa-miR-188-3p, hsa-miR-188-5p,
hsa-miR-18a-3p, hsa-miR-18a-5p, hsa-miR-18b-5p, hsa-miR-1909-3p, hsa-miR-190a-3p, hsa-miR-191-3p, hsa-miR-1910-3p, hsa-miR-1911-5p, hsa-miR-1914-3p, hsa-miR-1915-3p, hsa-miR-192-3p, hsa-miR-192-5p, hsa-miR-193b-3p, hsa-miR-194-3p, hsa-miR-194-5p, hsa-miR-195-3p, hsa-miR-195-5p, hsa-miR-196a-5p, hsa-miR-196b-3p, hsa-miR-196b-5p, hsa-miR-197-3p, hsa-miR-1976, hsa-miR-199a-3p, hsa-miR-199b-3p, hsa-miR-19a-3p,
hsa-miR-19b-3p, hsa-miR-200a-3p, hsa-miR-200b-3p, hsa-miR-200c-3p, hsa-miR-200c-5p, hsa-miR-202-3p, hsa-miR-203a-3p, hsa-miR-203a-5p, hsa-miR-204-3p, hsa-miR-204-5p, hsa-miR-205-5p, hsa-miR-2054, hsa-miR-20a-3p, hsa-miR-20a-5p, hsa-miR-20b-3p, hsa-miR-20b-5p, hsa-miR-211-5p, hsa-miR-2114-5p, hsa-miR-2117, hsa-miR-212-3p, hsa-miR-212-5p, hsa-miR-214-5p, hsa-miR-215-3p, hsa-miR-215-5p, hsa-miR-216a-5p,
hsa-miR-217-5p, hsa-miR-218-5p, hsa-miR-219b-3p, hsa-miR-219b-5p, hsa-miR-22-3p, hsa-miR-221-3p, hsa-miR-221-5p, hsa-miR-222-3p, hsa-miR-223-3p, hsa-miR-224-5p, hsa-miR-2276-5p, hsa-miR-2277-3p, hsa-miR-2278, hsa-miR-23b-3p, hsa-miR-24-3p, hsa-miR-2467-3p, hsa-miR-2467-5p, hsa-miR-25-3p, hsa-miR-2681-5p, hsa-miR-2682-3p, hsa-miR-26a-1-3p, hsa-miR-26a-2-3p, hsa-miR-26a-5p, hsa-miR-26b-5p, hsa-miR-296-3p,
hsa-miR-298, hsa-miR-299-5p, hsa-miR-29b-2-5p, hsa-miR-301a-3p, hsa-miR-301b-3p, hsa-miR-302a-3p, hsa-miR-302a-5p, hsa-miR-302b-3p, hsa-miR-302b-5p, hsa-miR-302c-3p, hsa-miR-302c-5p, hsa-miR-302d-3p, hsa-miR-302d-5p, hsa-miR-302e, hsa-miR-302f, hsa-miR-3064-3p, hsa-miR-30a-3p, hsa-miR-30a-5p, hsa-miR-30b-3p, hsa-miR-30b-5p, hsa-miR-30c-1-3p, hsa-miR-30c-2-3p, hsa-miR-30c-5p, hsa-miR-30d-3p, hsa-miR-30d-5p,
hsa-miR-30e-3p, hsa-miR-30e-5p, hsa-miR-31-5p, hsa-miR-3120-3p, hsa-miR-3122, hsa-miR-3123, hsa-miR-3125, hsa-miR-3126-5p, hsa-miR-3129-5p, hsa-miR-3130-3p, hsa-miR-3133, hsa-miR-3135b, hsa-miR-3137, hsa-miR-3140-5p, hsa-miR-3143, hsa-miR-3147, hsa-miR-3148, hsa-miR-3153, hsa-miR-3155a, hsa-miR-3155b, hsa-miR-3158-5p, hsa-miR-3160-3p, hsa-miR-3163, hsa-miR-3166, hsa-miR-3175,
hsa-miR-3176, hsa-miR-3177-3p, hsa-miR-3178, hsa-miR-3179, hsa-miR-3180-5p, hsa-miR-3182, hsa-miR-3184-5p, hsa-miR-3188, hsa-miR-3189-3p, hsa-miR-3190-5p, hsa-miR-3194-5p, hsa-miR-32-5p, hsa-miR-3200-3p, hsa-miR-3201, hsa-miR-3202, hsa-miR-320a-3p, hsa-miR-320b, hsa-miR-320c, hsa-miR-320d, hsa-miR-320e, hsa-miR-323b-3p, hsa-miR-324-3p, hsa-miR-324-5p, hsa-miR-326, hsa-miR-329-3p,
hsa-miR-329-5p, hsa-miR-331-3p, hsa-miR-335-3p, hsa-miR-335-5p, hsa-miR-338-5p, hsa-miR-33a-5p, hsa-miR-33b-5p, hsa-miR-340-5p, hsa-miR-342-3p, hsa-miR-342-5p, hsa-miR-34a-5p, hsa-miR-34c-3p, hsa-miR-34c-5p, hsa-miR-3529-3p, hsa-miR-3606-3p, hsa-miR-3609, hsa-miR-361-5p, hsa-miR-3611, hsa-miR-3612, hsa-miR-3613-3p, hsa-miR-3614-5p, hsa-miR-3616-3p, hsa-miR-3616-5p, hsa-miR-3617-5p, hsa-miR-362-3p,
hsa-miR-3622a-3p, hsa-miR-3622a-5p, hsa-miR-3622b-3p, hsa-miR-3622b-5p, hsa-miR-363-3p, hsa-miR-3650, hsa-miR-3652, hsa-miR-3658, hsa-miR-365a-3p, hsa-miR-3660, hsa-miR-3664-3p, hsa-miR-3664-5p, hsa-miR-3665, hsa-miR-3666, hsa-miR-367-3p, hsa-miR-367-5p, hsa-miR-3671, hsa-miR-3672, hsa-miR-3674, hsa-miR-3675-3p, hsa-miR-3678-3p, hsa-miR-3680-3p, hsa-miR-3681-5p, hsa-miR-3685, hsa-miR-3689a-3p,
hsa-miR-3689b-3p, hsa-miR-3689c, hsa-miR-369-3p, hsa-miR-3692-3p, hsa-miR-371b-5p, hsa-miR-372-3p, hsa-miR-373-3p, hsa-miR-374a-5p, hsa-miR-374b-5p, hsa-miR-375-3p, hsa-miR-376a-3p, hsa-miR-376b-3p, hsa-miR-377-3p, hsa-miR-377-5p, hsa-miR-378a-3p, hsa-miR-379-3p, hsa-miR-382-3p, hsa-miR-383-3p, hsa-miR-383-5p, hsa-miR-384, hsa-miR-3910, hsa-miR-3912-3p, hsa-miR-3913-5p, hsa-miR-3916, hsa-miR-3925-5p,
hsa-miR-3926, hsa-miR-3940-5p, hsa-miR-3941, hsa-miR-3942-3p, hsa-miR-3942-5p, hsa-miR-3943, hsa-miR-3944-5p, hsa-miR-3972, hsa-miR-3973, hsa-miR-3975, hsa-miR-3978, hsa-miR-410-3p, hsa-miR-411-3p, hsa-miR-412-3p, hsa-miR-421, hsa-miR-423-3p, hsa-miR-423-5p, hsa-miR-424-5p, hsa-miR-425-3p, hsa-miR-4251, hsa-miR-4252, hsa-miR-4255, hsa-miR-4257, hsa-miR-4260, hsa-miR-4261,
hsa-miR-4262, hsa-miR-4273, hsa-miR-4274, hsa-miR-4279, hsa-miR-4280, hsa-miR-4282, hsa-miR-4284, hsa-miR-4286, hsa-miR-4289, hsa-miR-429, hsa-miR-4292, hsa-miR-4295, hsa-miR-4305, hsa-miR-4306, hsa-miR-4308, hsa-miR-4311, hsa-miR-4316, hsa-miR-4317, hsa-miR-432-3p, hsa-miR-432-5p, hsa-miR-4320, hsa-miR-4324, hsa-miR-4328, hsa-miR-433-3p, hsa-miR-433-5p,
hsa-miR-4418, hsa-miR-4420, hsa-miR-4422, hsa-miR-4423-3p, hsa-miR-4423-5p, hsa-miR-4425, hsa-miR-4427, hsa-miR-4429, hsa-miR-4430, hsa-miR-4433a-3p, hsa-miR-4433a-5p, hsa-miR-4433b-3p, hsa-miR-4433b-5p, hsa-miR-4434, hsa-miR-4436a, hsa-miR-4436b-3p, hsa-miR-4436b-5p, hsa-miR-4448, hsa-miR-4452, hsa-miR-4458, hsa-miR-4462, hsa-miR-4464, hsa-miR-4465, hsa-miR-4466, hsa-miR-4468,
hsa-miR-4476, hsa-miR-4477a, hsa-miR-448, hsa-miR-4486, hsa-miR-4487, hsa-miR-4488, hsa-miR-4495, hsa-miR-4496, hsa-miR-449a, hsa-miR-449b-5p, hsa-miR-4500, hsa-miR-4501, hsa-miR-4505, hsa-miR-4506, hsa-miR-4507, hsa-miR-4508, hsa-miR-450a-1-3p, hsa-miR-450a-2-3p, hsa-miR-450b-5p, hsa-miR-4510, hsa-miR-4516, hsa-miR-4517, hsa-miR-4519, hsa-miR-452-3p, hsa-miR-4523,
hsa-miR-4524a-5p, hsa-miR-4524b-3p, hsa-miR-4524b-5p, hsa-miR-4525, hsa-miR-4526, hsa-miR-4530, hsa-miR-4531, hsa-miR-4537, hsa-miR-4539, hsa-miR-454-3p, hsa-miR-4540, hsa-miR-455-3p, hsa-miR-4632-5p, hsa-miR-4635, hsa-miR-4640-5p, hsa-miR-4642, hsa-miR-4644, hsa-miR-4646-5p, hsa-miR-4649-3p, hsa-miR-4651, hsa-miR-4652-3p, hsa-miR-4656, hsa-miR-4660, hsa-miR-4664-5p, hsa-miR-4665-5p,
hsa-miR-4668-3p, hsa-miR-4668-5p, hsa-miR-4676-5p, hsa-miR-4680-3p, hsa-miR-4682, hsa-miR-4683, hsa-miR-4688, hsa-miR-4690-3p, hsa-miR-4693-3p, hsa-miR-4695-5p, hsa-miR-4697-5p, hsa-miR-4698, hsa-miR-4699-5p, hsa-miR-4701-3p, hsa-miR-4703-3p, hsa-miR-4703-5p, hsa-miR-4704-5p, hsa-miR-4708-3p, hsa-miR-4708-5p, hsa-miR-4709-3p, hsa-miR-4710, hsa-miR-4712-3p, hsa-miR-4715-3p, hsa-miR-4716-3p, hsa-miR-4717-3p,
hsa-miR-4719, hsa-miR-4720-3p, hsa-miR-4722-3p, hsa-miR-4722-5p, hsa-miR-4723-5p, hsa-miR-4724-5p, hsa-miR-4726-3p, hsa-miR-4726-5p, hsa-miR-4727-3p, hsa-miR-4728-5p, hsa-miR-4731-3p, hsa-miR-4735-3p, hsa-miR-4738-3p, hsa-miR-4739, hsa-miR-4744, hsa-miR-4747-5p, hsa-miR-4748, hsa-miR-4754, hsa-miR-4755-3p, hsa-miR-4756-5p, hsa-miR-4760-5p, hsa-miR-4761-3p, hsa-miR-4764-3p, hsa-miR-4765, hsa-miR-4766-5p,
hsa-miR-4768-3p, hsa-miR-4770, hsa-miR-4776-3p, hsa-miR-4778-5p, hsa-miR-4782-5p, hsa-miR-4786-5p, hsa-miR-4789-5p, hsa-miR-4791, hsa-miR-4793-5p, hsa-miR-4794, hsa-miR-4795-5p, hsa-miR-4797-5p, hsa-miR-4799-5p, hsa-miR-4801, hsa-miR-4802-3p, hsa-miR-4804-3p, hsa-miR-483-3p, hsa-miR-484, hsa-miR-485-5p, hsa-miR-486-3p, hsa-miR-493-3p, hsa-miR-493-5p, hsa-miR-494-3p, hsa-miR-497-5p, hsa-miR-4999-3p,
hsa-miR-5000-3p, hsa-miR-5003-5p, hsa-miR-5004-3p, hsa-miR-5004-5p, hsa-miR-5006-5p, hsa-miR-5008-5p, hsa-miR-500b-3p, hsa-miR-5010-5p, hsa-miR-5011-5p, hsa-miR-503-5p, hsa-miR-504-3p, hsa-miR-504-5p, hsa-miR-5047, hsa-miR-505-3p, hsa-miR-506-3p, hsa-miR-507, hsa-miR-5088-3p, hsa-miR-509-3-5p, hsa-miR-509-3p, hsa-miR-509-5p, hsa-miR-5091, hsa-miR-513a-3p, hsa-miR-513b-3p, hsa-miR-513b-5p, hsa-miR-513c-3p,
hsa-miR-516a-3p, hsa-miR-516a-5p, hsa-miR-516b-3p, hsa-miR-516b-5p, hsa-miR-517-5p, hsa-miR-5187-3p, hsa-miR-518a-5p, hsa-miR-518d-5p, hsa-miR-518e-5p, hsa-miR-518f-5p, hsa-miR-5193, hsa-miR-5195-3p, hsa-miR-5196-3p, hsa-miR-5196-5p, hsa-miR-5197-3p, hsa-miR-519a-3p, hsa-miR-519a-5p, hsa-miR-519b-3p, hsa-miR-519b-5p, hsa-miR-519c-3p, hsa-miR-519c-5p, hsa-miR-519d-3p, hsa-miR-520a-3p, hsa-miR-520a-5p, hsa-miR-520b-3p,
hsa-miR-520c-3p, hsa-miR-520c-5p, hsa-miR-520d-3p, hsa-miR-520e-3p, hsa-miR-520f-3p, hsa-miR-520f-5p, hsa-miR-520g-3p, hsa-miR-520g-5p, hsa-miR-520h, hsa-miR-522-5p, hsa-miR-523-5p, hsa-miR-524-3p, hsa-miR-525-3p, hsa-miR-525-5p, hsa-miR-526a-5p, hsa-miR-526b-3p, hsa-miR-526b-5p, hsa-miR-527, hsa-miR-532-3p, hsa-miR-539-5p, hsa-miR-542-3p, hsa-miR-544a, hsa-miR-544b, hsa-miR-548a-3p, hsa-miR-548aa,
hsa-miR-548ac, hsa-miR-548ad-3p, hsa-miR-548ae-3p, hsa-miR-548ah-3p, hsa-miR-548ah-5p, hsa-miR-548aj-3p, hsa-miR-548aj-5p, hsa-miR-548am-3p, hsa-miR-548an, hsa-miR-548ap-3p, hsa-miR-548aq-3p, hsa-miR-548ar-3p, hsa-miR-548av-3p, hsa-miR-548aw, hsa-miR-548az-3p, hsa-miR-548az-5p, hsa-miR-548bb-3p, hsa-miR-548c-3p, hsa-miR-548d-3p, hsa-miR-548e-3p, hsa-miR-548e-5p, hsa-miR-548f-3p, hsa-miR-548f-5p, hsa-miR-548g-5p, hsa-miR-548h-3p,
hsa-miR-548j-3p, hsa-miR-548l, hsa-miR-548n, hsa-miR-548p, hsa-miR-548s, hsa-miR-548t-3p, hsa-miR-548t-5p, hsa-miR-548u, hsa-miR-548v, hsa-miR-548x-3p, hsa-miR-548x-5p, hsa-miR-548z, hsa-miR-550a-3p, hsa-miR-552-5p, hsa-miR-557, hsa-miR-5571-5p, hsa-miR-5572, hsa-miR-5579-5p, hsa-miR-558, hsa-miR-5580-3p, hsa-miR-5582-3p, hsa-miR-5585-3p, hsa-miR-5588-3p, hsa-miR-5589-3p, hsa-miR-564,
hsa-miR-5681a, hsa-miR-5683, hsa-miR-5685, hsa-miR-5690, hsa-miR-5692a, hsa-miR-5698, hsa-miR-570-3p, hsa-miR-5700, hsa-miR-5702, hsa-miR-5703, hsa-miR-5706, hsa-miR-573, hsa-miR-5739, hsa-miR-575, hsa-miR-577, hsa-miR-578, hsa-miR-5787, hsa-miR-582-5p, hsa-miR-583, hsa-miR-585-3p, hsa-miR-589-3p, hsa-miR-589-5p, hsa-miR-597-3p, hsa-miR-600, hsa-miR-601,
hsa-miR-603, hsa-miR-605-5p, hsa-miR-607, hsa-miR-6073, hsa-miR-6077, hsa-miR-608, hsa-miR-6082, hsa-miR-6086, hsa-miR-6088, hsa-miR-6089, hsa-miR-6127, hsa-miR-6128, hsa-miR-6129, hsa-miR-6130, hsa-miR-6132, hsa-miR-6133, hsa-miR-6134, hsa-miR-615-3p, hsa-miR-6165, hsa-miR-621, hsa-miR-624-5p, hsa-miR-626, hsa-miR-634, hsa-miR-636, hsa-miR-641,
hsa-miR-642a-5p, hsa-miR-642b-5p, hsa-miR-644a, hsa-miR-646, hsa-miR-647, hsa-miR-6499-3p, hsa-miR-650, hsa-miR-6500-3p, hsa-miR-6501-3p, hsa-miR-6501-5p, hsa-miR-6502-3p, hsa-miR-6504-3p, hsa-miR-6507-3p, hsa-miR-6507-5p, hsa-miR-651-3p, hsa-miR-6510-3p, hsa-miR-6511a-5p, hsa-miR-6512-5p, hsa-miR-6513-3p, hsa-miR-6513-5p, hsa-miR-6514-3p, hsa-miR-6515-3p, hsa-miR-6515-5p, hsa-miR-6516-5p, hsa-miR-652-3p,
hsa-miR-660-3p, hsa-miR-664a-5p, hsa-miR-665, hsa-miR-670-3p, hsa-miR-6717-5p, hsa-miR-6721-5p, hsa-miR-6722-3p, hsa-miR-6726-3p, hsa-miR-6727-3p, hsa-miR-6731-5p, hsa-miR-6732-3p, hsa-miR-6733-5p, hsa-miR-6735-5p, hsa-miR-6736-3p, hsa-miR-6736-5p, hsa-miR-6737-5p, hsa-miR-6738-3p, hsa-miR-6739-5p, hsa-miR-6740-5p, hsa-miR-6743-5p, hsa-miR-6746-5p, hsa-miR-6747-3p, hsa-miR-6747-5p, hsa-miR-675-5p, hsa-miR-6751-5p,
hsa-miR-6755-5p, hsa-miR-6760-5p, hsa-miR-6762-5p, hsa-miR-6764-5p, hsa-miR-6770-5p, hsa-miR-6771-3p, hsa-miR-6771-5p, hsa-miR-6772-5p, hsa-miR-6773-3p, hsa-miR-6776-3p, hsa-miR-6777-5p, hsa-miR-6778-5p, hsa-miR-6779-5p, hsa-miR-6780a-5p, hsa-miR-6781-3p, hsa-miR-6785-5p, hsa-miR-6786-3p, hsa-miR-6788-5p, hsa-miR-6791-3p, hsa-miR-6791-5p, hsa-miR-6794-5p, hsa-miR-6797-5p, hsa-miR-6798-5p, hsa-miR-6799-5p, hsa-miR-6801-5p,
hsa-miR-6802-3p, hsa-miR-6803-5p, hsa-miR-6804-5p, hsa-miR-6807-3p, hsa-miR-6807-5p, hsa-miR-6809-5p, hsa-miR-6811-3p, hsa-miR-6812-5p, hsa-miR-6815-5p, hsa-miR-6819-3p, hsa-miR-6819-5p, hsa-miR-6821-5p, hsa-miR-6822-3p, hsa-miR-6825-3p, hsa-miR-6825-5p, hsa-miR-6827-5p, hsa-miR-6828-5p, hsa-miR-6829-3p, hsa-miR-6832-3p, hsa-miR-6835-3p, hsa-miR-6836-5p, hsa-miR-6838-3p, hsa-miR-6838-5p, hsa-miR-6839-3p, hsa-miR-6840-3p,
hsa-miR-6842-3p, hsa-miR-6843-3p, hsa-miR-6845-5p, hsa-miR-6846-5p, hsa-miR-6847-3p, hsa-miR-6848-3p, hsa-miR-6848-5p, hsa-miR-6849-3p, hsa-miR-6849-5p, hsa-miR-6851-3p, hsa-miR-6858-3p, hsa-miR-6859-5p, hsa-miR-6863, hsa-miR-6864-3p, hsa-miR-6865-5p, hsa-miR-6866-3p, hsa-miR-6867-5p, hsa-miR-6870-3p, hsa-miR-6870-5p, hsa-miR-6872-3p, hsa-miR-6873-5p, hsa-miR-6875-3p, hsa-miR-6875-5p, hsa-miR-6876-3p, hsa-miR-6876-5p,
hsa-miR-6877-3p, hsa-miR-6878-5p, hsa-miR-6879-3p, hsa-miR-6879-5p, hsa-miR-6881-3p, hsa-miR-6883-5p, hsa-miR-6884-3p, hsa-miR-6884-5p, hsa-miR-6885-3p, hsa-miR-6886-3p, hsa-miR-6888-5p, hsa-miR-6890-3p, hsa-miR-6890-5p, hsa-miR-6892-3p, hsa-miR-6894-5p, hsa-miR-6895-5p, hsa-miR-7-1-3p, hsa-miR-7-2-3p, hsa-miR-7-5p, hsa-miR-7106-5p, hsa-miR-7109-5p, hsa-miR-7111-5p, hsa-miR-7154-3p, hsa-miR-7156-3p, hsa-miR-7156-5p,
hsa-miR-7158-3p, hsa-miR-7160-5p, hsa-miR-7161-5p, hsa-miR-7162-5p, hsa-miR-744-3p, hsa-miR-744-5p, hsa-miR-760, hsa-miR-765, hsa-miR-766-5p, hsa-miR-769-3p, hsa-miR-7843-5p, hsa-miR-7847-3p, hsa-miR-7854-3p, hsa-miR-7977, hsa-miR-802, hsa-miR-8053, hsa-miR-8057, hsa-miR-8061, hsa-miR-8062, hsa-miR-8063, hsa-miR-8065, hsa-miR-8069, hsa-miR-8073, hsa-miR-8076, hsa-miR-8077,
hsa-miR-8084, hsa-miR-8085, hsa-miR-8485, hsa-miR-873-3p, hsa-miR-875-3p, hsa-miR-877-3p, hsa-miR-877-5p, hsa-miR-887-5p, hsa-miR-888-3p, hsa-miR-890, hsa-miR-891a-3p, hsa-miR-9-5p, hsa-miR-922, hsa-miR-92a-1-5p, hsa-miR-92a-3p, hsa-miR-92b-3p, hsa-miR-93-3p, hsa-miR-93-5p, hsa-miR-935, hsa-miR-937-5p, hsa-miR-939-5p, hsa-miR-95-5p, hsa-miR-9500, hsa-miR-96-5p, hsa-miR-98-5p,
hsa-miR-99a-5p, hsa-miR-99b-3p, hsa-miR-99b-5p
